# ELK3 (ETS transcription factor ELK3)

Organism: Homo sapiens
Source: ChEA3, ARCHS4 co-expression library
Content: the 300 genes whose expression follows the factor's most closely across public RNA-seq samples

Co-expressed genes (300):
CST9LP2, ESAM, CLDN17, PEAR1, LIMS1, ZNF185, CAVIN2, ANO6, PTGS1, TPM4, BMP6, MAX, CXCR2P1, GNG11, CAPN2, RGS18, TUBB1, VCL, RSU1, ZNF72BP, MAP3K7CL, TREML1, ITGB3, RGS10, RUFY1,
DDX11L9, MBNL1, CMPK1, ITGB1, ACTN1, AQP10, DAPP1, ABLIM3, GRAP2, DDX11L10, GP9, PTCRA, SELP, LY6G6F, MMD, GP1BA, TLN1, BEND2, DDX11L2, WDR1, CABP5, EHD2, ELOVL7, ALOX12, CLEC1B,
PRKAR2B, TOP2B, TGFBR2, OR51A7, MFAP3L, MTPN, ARHGAP18, CFAP161, NT5E, HACD4, LEPROT, MSN, WIPF1, SH3BGRL2, ENKUR, GGTA1P, TAGLN2, ACRBP, CAV1, SKAP2, PTP4A2P2, GP6, SCGB1C2, PTPN12, H2AC6,
NAT8B, PPBP, CTSA, NT5M, TNFSF4, F13A1, RNF11, MARCHF2, PF4V1, PPBPP2, CMTM5, TUBA8, FLI1, RFPL4AP1, SNAP23, CTDSPL, DAB2, KIF28P, LRRC32, DDX11L1, PALM2AKAP2, NCK2, MSRB3, LGALS12, CAVIN1,
RAB27B, SCGB1C1, TAX1BP3, TSPAN33, ITGA2B, NT5C3A, RASA3, VEGFC, SMIM5, TGFB1I1, SMOX, STOM, FOSL1, MYH9, PROSER2, PF4, WHAMMP2, SPX, PTPN18, ITGA5, GSTA6P, GP1BB, FRMD6, LTBP1, ITGB5,
ECE1, PECAM1, F2R, FRMD3, FKBP1A, ANTXR2, TRAM2, MYOF, TRIM58, SMIM3, SAV1, CETP, GFI1B, RRM2P3, KIF2A, GOPC, RAB37, NCOA4, ITGA2, TGFB1, CCDC92, TMEM40, SMYD2, KCTD20, TMEM158,
SH3BGRL, MLH3, TMEM140, CAV2, DDX11L16, DAP, ACVR1, RAB32, SMURF2, TMOD3, MYCT1, MYLK, ILK, TRAPPC3L, PCGF5, SPOCD1, LDLRAP1, EMP1, CRIM1, RRAS, ARHGAP6, MIR1199, TRAM1, FERMT3, FAXDC2,
PLA2G12A, EFHC2, PPP3CB, GALNT10, CCNY, ARHGAP29, CLIC4, CYB5R3, NEK7, MSANTD3, CDH5, ROBO4, UBL4A, MYZAP, TP53INP1, TRIM40, STAG1, CCND3, PDLIM1, UBXN11, VSIG2, PDE5A, PEBP1, GMPR, SLFN14,
RPL23AP7, ADAM9, UXS1, CD164, PIP4P2, ECSCR, ANGPT1, ASAP1, DNTT, CDC14B, TLR5, LIMS3, LY6G6E, PXN, COL13A1, ENDOD1, MFSD2B, CD109, GCOM1, CNST, PDZK1IP1, MYO1C, SCFD2, OST4, SHC1,
CAPN1, GIPC3, GNG12, ARPC1B, CLEC14A, THBS1, AGBL5, GLYATL1P1, LOXL2, ZYX, MFSD1, BICD2, NRP1, NIBAN2, ANXA2, CORO1C, TPST2, AFAP1, SMAD3, ENG, SPARC, CCDC175, MMP14, UBE2J1, E2F6P4,
LTBP2, SERPINE1, MCUR1, SAMTOR, RHOC, CD226, CD59, RAG2, ELMOD2, GRK5, CARD19, DYTN, SASS6, RHOA, RGS6, SNRPD2P1, XK, TMEM91, LAMA4, BANK1, NCBP2L, NIPSNAP1, IL6ST, GP5, ITGA3,
CPNE5, ARL6IP5, FN1, LAMC1, EPHA2, CD93, PARVA, PLP2, SLAIN2, CAST, MINDY1, CAVIN3, FXYD5, ATL3, JCAD, TMEM185A, S100A16, RBMS2, OSMR, SIAH2, CD151, IGFBP4, CDK2AP1, VWF, WRNIP1
